# response to cobalamin (GO:0033590)

Organism: Rattus norvegicus
Source: miEAA, GO Annotations indirect mature

microRNAs (2):
rno-miR-21-5p rno-miR-29a-3p
